# HES2 (hes family bHLH transcription factor 2)

Organism: Homo sapiens
Source: ChEA3 tissue library, osteoblast
Content: genes co-expressed with the factor in samples of this tissue

Co-expressed genes (300):
AC092933.4, RAB13, CTRC, SPIB, RP11-570L14.1, OLA1P2, RP3-499B10.3, PIN4, BTBD17, RP11-58E21.1, KIAA1210, ZNF3, UQCRB, PCNPP2, TSLIG1, ACSL6, C5orf63, OR5BD1P, FOXA2, RP11-229P13.2, COX6C, RP11-380D15.2, SV2C, RP11-44M6.3, SPATA31D4,
TRPM6, HMGB1P17, CCDC148, ZRSR2, NDUFAF8, OARD1, BPIFA2, MS4A10, DSCR4, AC093826.1, CDC26, SLIRP, ZNF157, MCMDC2, HMGN5, MTND2P12, MRPS18C, RP11-66N5.2, SEC14L3, ECEL1P1, SELENOH, ATP5MK, NDUFB1, RBIS, RPL37,
ATP5MJ, SYF2, OR4C3, VIL1, KLK2, PET100, PAIP2B, AAMDC, DOCK8-AS1, RPL26, PDCD5, TEX101, DEMA1, ATP5IF1, PRR34, C1orf167, CCDC88B, H2AC25, GCHFR, NDUFB3, PTRHD1, PFDN6, TMBIM7P, SEM1, ACYP1,
ENY2, RPS27L, USP17L6P, NDUFC1, CA14, SCRT2, NSA2, KRT8P7, CDKN3, TZMP1, RAD51C, MRPL57, FMC1, LCN8, MOCS2, PRAMEF33, CFAP68, RPL36AL, HSPE1, SELENOK, TMA7, RPS17, SMIM10L1, SF3B6, RP11-390M11.1,
RPL31, UQCC5, NDUFA1, TRIM7, BOLA3, ROMO1, KGD4, TCEAL2, DNAJC19, C22orf39, MRPL33, OR4F17, ITGA2B, IGHG1, RND1, PECAM1, PROP1, RP11-820K3.3, SREK1IP1, TATDN1, CATIP, COX17, UQCR11, SLC2A4, RHBG,
ATP5PF, TPRKB, AC016712.1, PDCD6IPP2, CH17-472G23.2, ATP5F1E, SLC22A6, AC007040.11, GCNT1P5, CDH12, SNRPF, LSM3, COX6B2, OTOP2, RP1-101G11.2, RPL41, LRAT, SNRPE, BORCS8, ZCCHC9, GPM6A, FSD2, BBLN, PSMG4, AGBL2,
BOLA2B, CCDC34, C12orf57, AC109486.1, MIX23, FKBP2, FBXO48, MRPS17, COX6B1, HNRNPA1L3, MRPS28, LMOD3, LSM5, KBTBD12, METTL5, IFT25, MRPL13, C16orf95, MITD1, RPAIN, COX7B, CENPW, RPS19, DRC8, NCR1,
MAS1, ZNF354B, RP11-641C17.4, OR7E156P, MARVELD3, MAGOH, PTPMT1, RWDD1, MRPS22, RPS24, C9orf85, COMMD6, IGKV1D-17, PSMC3IP, SLC25A21, TCEAL3, COA8, VENTXP4, OR1X1P, TMEM160, NDUFS5, TMEM78, BBIP1, SNRPG, YBEY,
RHOH, LRG1, ANKDD1A, NME7, LLPH, CWC27, TAAR4P, NUDCD2, AC090498.1, CMC2, NANOGP1, ZNF771, TOMM7, CSKMT, EFCAB11, CFAP144P1, NAA38, CMC1, OR1I1, POLR2K, UBL5, DBIL5P, LAMTOR2, GPR82, EXOSC3,
CRYBB2P1, B3GALT1, NDUFA7, CEACAM8, NDUFB6, BCAS2, SMIM26, RIDA, ELOC, RPS12, APIP, RPL36A, COX7C, CHCHD5, ZNF428, RP11-398J16.1, MND1, NDUFB8, GGT2P, POU2F3, DBI, HHATL, NDUFA2, C19orf81, PFDN4,
SNAPC5, DDT, CTB-159G17.3, KLF17, SUMO1, MYO1F, ITGB3BP, DPY30, WDR74, CIAO2A, ACYP2, RP11-434D2.9, MRPS33, BLOC1S1, AC131263.1, RP9, MRPS21, SAP18, COX7A2, MTRES1, RPL7, PAM16, WNT10A, EEF1E1, CXCR2,
IFI27L1, LCN15, KRABD1, SNF8, PCLAF, MRPL40, NDUFS4, RPL17, GTF2H5, C9orf152, MICOS10, SWI5, RPS2, TMEM256, SCAND1, HNRNPH3, ARIH2OS, LAGE3, TRAPPC5, RP11-38O14.5, IGLV2-23, PTCRA, RBX1, RPL30, HSCB
